abetalipoproteinemia
Drosophila melanogaster, Alliance of Genome Resources disease annotations

A hypolipoproteinemia that is characterized by an inability to fully absorb dietary fats, cholesterol and fat-soluble vitamins, has material basis in an autosomal recessive disorder of lipid metabolism that has material basis in mutation in the microsomal triglyceride transfer protein that catalyzes the transport of lipids and is required in the secretion of BETA-LIPOPROTEINS.

Identifier: DOID:1386
Synonyms: ABETALIPOPROTEINAEMIA; ABL; Bassen Kornzweig disease; Bassen Kornzweig Syndrome; betalipoprotein deficiency disease; betalipoprotein deficiency diseases
Parent terms: is a autosomal recessive disease; is a hypolipoproteinemia; is a hypobetalipoproteinemia; is a acanthocytosis
Evidence codes: IEA electronic annotation

Associated genes (1):
- Mtp (Microsomal triacylglycerol transfer protein): implicated via orthology, IEA based on MTTP (Hsa)
